GO term: pronephric proximal tubule development
Species: Xenopus tropicalis
Database: Gene Ontology annotations
Description: The progression of the pronephric proximal tubule over time, from its formation to the mature structure. A pronephric nephron tubule is an epithelial tube that is part of the pronephros.
Identifier: GO:0035776
Parent terms: is a pronephric nephron tubule development; is a proximal tubule development
Aspect: biological process
Evidence codes: IEA electronic annotation

Genes annotated directly (1):
- osr1 (odd-skipped related transcription factor 1): acts upstream of or within, IEA
